# FleQ/AmrZ iModulon

Organism: Pseudomonas putida KT2440
Source: iModulonDB, dataset precise321
Method: independent component analysis of an RNA expression compendium
Expression variance explained: 1.29%

Member genes:
- PP_1970: putative Lipoprotein [Cell wall/membrane/envelope biogenesis]
- PP_2633: conserved protein of unknown function
- PP_4331: conserved protein of unknown function [Function unknown]
- PP_4332: Chemotaxis protein CheW [Cell motility]
- PP_4333: CheW domain protein [Cell motility]
- PP_4334: ParA family protein [Cell cycle control, cell division, chromosome partitioning]
- cheY (PP_4340): response regulator for chemotactic signal transduction [Signal transduction mechanisms]
- fliA (PP_4341): RNA polymerase sigma 28 (sigma F) factor for class III flagellar operons [Transcription]
- PP_4342: flagellar synthesis regulator, putative ATPase [Cell cycle control, cell division, chromosome partitioning]
- flhF (PP_4343): Flagellar biosynthesis protein FlhF [Cell motility]
- flhA (PP_4344): flagellar export pore protein [Cell motility]
- flhB (PP_4352): flagellin export apparatus, substrate specificity protein [Cell motility]
- fliR (PP_4353): Flagellar biosynthetic protein fliR [Cell motility]
- fliQ (PP_4354): flagellar export apparatus subunit [Cell motility]
- fliP (PP_4355): flagellar export apparatus subunit [Cell motility]
- fliO (PP_4356): Flagellar protein FliO [Cell motility]
- fliN (PP_4357): C-ring protein of the flagellar basal body [Cell motility]
- fliM (PP_4358): flagellar synthesis, switching and energizing component [Cell motility]
- fliL (PP_4359): Flagellar protein FliL [Cell motility]
- fliK (PP_4361): Flagellar hook-length control protein FliK [Cell motility]
- fliJ (PP_4365): Flagellar protein FliJ [Cell motility]
- fliI (PP_4366): flagellum-specific ATP synthase [Cell motility]
- fliH (PP_4367): Flagellar assembly protein FliH [Cell motility]
- fliG (PP_4368): flagellar motor switch protein [Cell motility]
- fliF (PP_4369): Flagellar M-ring protein [Cell motility]
- fliE (PP_4370): Flagellar hook-basal body complex protein FliE [Cell motility]
- atoC (PP_4371): two component system AtoC DNA-binding transcriptional activator [Signal transduction mechanisms]
- fleS (PP_4372): Sensory box histidine kinase FleS [Signal transduction mechanisms]
- fliS (PP_4375): flagellar chaperone, inhibits premature FliC assembly [Cell motility]
- fliC (PP_4378): flagellin, filament structural protein [Cell motility]
- flgL (PP_4380): Flagellar hook-associated protein FlgL [Cell motility]
- flgK (PP_4381): Flagellar hook-associated protein FlgK [Cell motility]
- flgJ (PP_4382): Peptidoglycan hydrolase FlgJ [Cell motility]
- flgI (PP_4383): Flagellar P-ring protein [Cell motility]
- flgH (PP_4384): Flagellar L-ring protein [Cell motility]
- flgG (PP_4385): flagellar basal-body rod protein FlgG [Cell motility]
- flgF (PP_4386): flagellar basal-body rod protein FlgF [Cell motility]
- PP_4387: conserved exported protein of unknown function
- flgE (PP_4388): Flagellar hook protein FlgE [Cell motility]
- flgD (PP_4389): Flagellar basal-body rod modification protein FlgD [Cell motility]
- flgC (PP_4390): flagellar basal-body rod protein FlgC [Cell motility]
- flgB (PP_4391): flagellar basal-body rod protein FlgB [Cell motility]
- flgA (PP_4394): flagella basal body P-ring formation protein [Cell motility]
- PP_4406: conserved protein of unknown function

Regulator: FleQ
Function: Flagella synthesis
Category: Structural components
Overlap with the known regulon: precision 84%, recall 12%
